Gene set: GOBP_PRIMARY_ALCOHOL_BIOSYNTHETIC_PROCESS
Species: Homo sapiens
Database: MSigDB 2026.2.Hs, GO biological process
Description: primary alcohol biosynthetic process
Exact source: GO:0034309

Members (17):
PARK7 DGKQ WNT4 REST BMP6 CYP11B1 CACNA1H DAB2 CLCN2 BMP2 CYP21A2 DKK3 TPK1 BMP5 CYP11B2 H6PD CYP17A1
